Breast_Feng07_58genesDownRegulated
Homo sapiens, GeneSigDB

Table 3a Genes changed in metastases relative in corresponding primary tumors

Tissue: Breast
Study organism: Human
Platform: Operon/CapitalBio Corporation 21329
Source paper: PMID 17123152, Table3a1

Genes (54):
COL3A1, CD48, SFRP2, ASPN, HTRA3, HTRA1, PTPRC, GPNMB, PCOLCE, SRGN, CDC45, COL6A1, TXNIP, COL11A1, ITGBL1, COL1A2, FOXO1, POSTN, FBN1, TGFB3, ABCC1, LUM, CR2, OGN, PDK4,
PDGFRL, MMP2, SPOCK1, RUNX2, FMO1, COL5A1, VCAN, CILP, CORO1A, STEAP1, CCL8, FCGR3B, CALU, FN1, LGALS1, TNFAIP6, KRT14, SPON1, CTHRC1, MRC2, TMEM158, GRP, SNAI2, MMP7, COL5A2,
RFTN1, CTSK, ECM1, GREM1
